Organism: Homo sapiens
Source: GeneSigDB
Tissue: Liver
Study organism: Human
Platform: Custom cDNA Array
Source paper: PMID 12771952, Table21

Genes (84):
GABRA3 TSN SEC61B PDHX GAA DDOST NPAT CPA3 CENPI INPP5E SRSF4 APOC1 RAPGEF5 ITGA8 CD81 ONECUT1 GZMB HES1 H3-3B PRDX6 PHB1 BIN1 SLC6A6 DCK AK4
EHMT2 PTPRK DAG1 TRIM32 LGALS8 SLC15A2 CDSN STX16 NFIB C5 KCNMA1 BCLAF1 IGF2 MIA3 CDH8 CYB561 MAN2A1 UPF1 GNG11 CD19 FKBP1A YBX1 AL139022.1 MYL11 LIFR
CALCR PTPN11 TAF1 ANKS1A SLC2A5 CFAP410 NARS1 GPR68 COMT BMP4 EOLA1 SLC39A14 RGN APRT ZNF121 CRHR2 MTFR1 STX5 PKLR IGFBP3 GRB10 APOC2 DHX9 ATP13A3 FLNB
NR2C1 B4GALT1 ZNF77 MYBPC2 AQP3 APOC3 EZH1 SMG7 GFI1

Signature: Liver_Iizuka03_89genes
Table 2. The 89 genes for which expression levels differed between HBV-HCCs from patients with LC and those without LC Accession number of each gene was obtained from PubMed or the Institute for Genome Research database Gene symbols used are based on the data LocusLINK
